Organism: Homo sapiens
Source: Gene Ontology annotations
Aspect: molecular function
Evidence codes: IDA direct assay; IEA electronic annotation; IMP mutant phenotype

Genes annotated directly (1):
- PTDSS1 (phosphatidylserine synthase 1): enables, IDA PMID:19014349; IMP PMID:24241535; IEA

GO term: L-serine-phosphatidylcholine phosphatidyltransferase activity
Catalysis of the reaction: a 1,2-diacyl-sn-glycero-3-phosphocholine + L-serine = 1,2-diacyl-sn-glycero-3-phospho-L-serine + choline.
Identifier: GO:0106258
Parent terms: is a phosphotransferase activity, for other substituted phosphate groups
